Organism: Homo sapiens
Source: Harmonizome dataset CCLE Cell Line Gene Mutation Profiles
Set type: cell line
Association: gene-cell line associations by mutation of gene in cell line
Measurement: gene mutation by hybrid capture sequencing

Genes (85):
AAK1, ADAM17, ADGRG4, AKAP12, ALK, ALPK2, ASPH, BCR, BMP4, BRD2, BRSK2, BTG1, CDK12, CDKN2D, CEP43, CHD1, CHL1, CLTCL1, CSF1R, CTDSPL, EPHA6, ERCC2, ETV1, EXT1, FGFR3,
FLI1, FMN2, FN1, FOXP1, FZD1, GLI3, GRIA3, GUCY2C, HIF1A, HNF1A, IL1R2, ILK, ITPR2, KLK7, KMT2C, LRP1, MAF, MAML3, MAP2K5, MAP3K1, MAP3K14, MDM2, MSH3, MSI2, MYLK,
MYT1, NCAM1, NEK9, NFKB1, NOTCH4, NPR1, NR1H2, NR3C1, PAX3, PKN2, PRKAR1A, PRKD1, PRKDC, RAPGEF2, RASGRF1, RECQL4, RIMS2, RPS6, SH3GL1, SLC6A8, SMAD4, STK10, STK31, STRADA, TGFB2,
TLK1, TLN1, TMEM123, TOP2B, TP53, TRIM33, TRRAP, TSC2, TTN, VEGFC

Set: PECAPJ34CLONEC12
disease: carcinoma, basosquamous cell (Cell Line Ontology, CLO_0008408)
